Organism: Xenopus laevis
Source: Xenbase phenotype annotations

Genes whose perturbation gives this phenotype (2):
- mapt.S (microtubule associated protein tau S homeolog): morpholino injection PMID:25656701
- mapt.L (microtubule associated protein tau L homeolog): morpholino injection PMID:25656701

Phenotype: decreased length of spinal nerve
Decreased length or shortening of the spinal nerve.
Identifier: XPO:0103576
Synonyms: short spinal nerve
